gga-miR-1564-5p
Gallus gallus, miRDB v6.0

Method: targets predicted by MirTarget, scored from 50 to 100; a score above 80 is most likely real

Predicted targets, score 80 to 90 (70):
- ADAL (adenosine deaminase like)
- ANKIB1 (ankyrin repeat and IBR domain containing 1)
- ATP6V1B2 (ATPase H+ transporting V1 subunit B2)
- BCL11A (BCL11 transcription factor A)
- BLOC1S2 (biogenesis of lysosomal organelles complex 1 subunit 2)
- CAMK2D (calcium/calmodulin dependent protein kinase II delta)
- CD44 (CD44 molecule)
- CDS1 (CDP-diacylglycerol synthase 1)
- CEBPG (CCAAT/enhancer binding protein gamma)
- CHD9 (chromodomain helicase DNA binding protein 9)
- CHRNA7 (cholinergic receptor nicotinic alpha 7 subunit)
- COBL (cordon-bleu WH2 repeat protein)
- CPEB3 (cytoplasmic polyadenylation element binding protein 3)
- CPSF4 (cleavage and polyadenylation specific factor 4)
- DISC1 (disrupted in schizophrenia 1)
- EEA1 (early endosome antigen 1)
- GAN (gigaxonin)
- GRIA4 (glutamate ionotropic receptor AMPA type subunit 4)
- GSK3A (glycogen synthase kinase 3 alpha)
- HNRNPH1 (heterogeneous nuclear ribonucleoprotein H1)
- HOOK3 (hook microtubule tethering protein 3)
- INPP4B (inositol polyphosphate-4-phosphatase type II B)
- ITGA2 (integrin subunit alpha 2)
- LOC100857119 (protocadherin beta-4-like)
- LOC421125 (transmembrane protein 68-like)
- LOC428851 (fatty acid desaturase 1-like)
- LRPAP1 (LDL receptor related protein associated protein 1)
- MTMR6 (myotubularin related protein 6)
- NAMPTP1 (nicotinamide phosphoribosyltransferase pseudogene 1)
- NCAPG2 (non-SMC condensin II complex subunit G2)
- NCOA3 (nuclear receptor coactivator 3)
- NOVA1 (NOVA alternative splicing regulator 1)
- NTRK2 (neurotrophic receptor tyrosine kinase 2)
- NUFIP2 (NUFIP2, FMR1 interacting protein 2)
- OGDHL (oxoglutarate dehydrogenase like)
- PDZRN4 (PDZ domain containing ring finger 4)
- PHF6 (PHD finger protein 6)
- PIK3C3 (phosphatidylinositol 3-kinase catalytic subunit type 3)
- PINX1 (PIN2 (TERF1) interacting telomerase inhibitor 1)
- PPP2R5E (protein phosphatase 2 regulatory subunit B'epsilon)
- PRKAA1 (protein kinase AMP-activated catalytic subunit alpha 1)
- PRPS2 (phosphoribosyl pyrophosphate synthetase 2)
- RASSF6 (Ras association domain family member 6)
- RBM46 (RNA binding motif protein 46)
- SATB1 (SATB homeobox 1)
- SFMBT1 (Scm like with four mbt domains 1)
- SFR1 (SWI5 dependent homologous recombination repair protein 1)
- SHC4 (SHC adaptor protein 4)
- SLC4A7 (solute carrier family 4 member 7)
- SNAP47 (synaptosomal associated protein 47)
- SOS2 (SOS Ras/Rho guanine nucleotide exchange factor 2)
- SPATS2L (spermatogenesis associated serine rich 2 like)
- SSR3 (signal sequence receptor subunit 3)
- ST7 (suppression of tumorigenicity 7)
- STRAP (serine/threonine kinase receptor associated protein)
- STXBP5 (syntaxin binding protein 5)
- SUMO1 (small ubiquitin-like modifier 1)
- TBXT (T-box transcription factor T)
- THRB (thyroid hormone receptor beta)
- TOP2B (topoisomerase (DNA) II beta)
- TRUB1 (TruB pseudouridine synthase family member 1)
- TTLL7 (tubulin tyrosine ligase like 7)
- TUBGCP3 (tubulin gamma complex associated protein 3)
- TXNDC11 (thioredoxin domain containing 11)
- TXNDC9 (thioredoxin domain containing 9)
- UBN2 (ubinuclein 2)
- VASH1 (vasohibin 1)
- WDR48 (WD repeat domain 48)
- ZBTB7C (zinc finger and BTB domain containing 7C)
- ZFAND6 (zinc finger AN1-type containing 6)

Predicted targets, score 90 to 100 (16):
- DRC7 (dynein regulatory complex subunit 7)
- AOX1 (aldehyde oxidase 1)
- IPO7 (importin 7)
- CAPN3 (calpain 3)
- ZBTB2 (zinc finger and BTB domain containing 2)
- TM9SF3 (transmembrane 9 superfamily member 3)
- TANK (TRAF family member associated NFKB activator)
- TMEM128 (transmembrane protein 128)
- PLEKHA8 (pleckstrin homology domain containing A8)
- PPP1R3A (protein phosphatase 1 regulatory subunit 3A)
- AFF4 (AF4/FMR2 family member 4)
- RORA (RAR related orphan receptor A)
- VTA1 (vesicle trafficking 1)
- CNOT7 (CCR4-NOT transcription complex subunit 7)
- CLNS1A (chloride nucleotide-sensitive channel 1A)
- NPAS3 (neuronal PAS domain protein 3)

Transcript models since retired from RefSeq, score 80 or more (55):
- NM_204544
- XM_004935632
- XM_004947055
- XM_004950675
- XM_015274672
- XM_015275131
- XM_015276398
- XM_015277408
- XM_015277409
- XM_015277561
- XM_015278314
- XM_015278887
- XM_015278888
- XM_015278889
- XM_015280251
- XM_015280252
- XM_015281094
- XM_015281300
- XM_015281323
- XM_015281325
- XM_015281326
- XM_015281790
- XM_015282315
- XM_015282317
- XM_015282318
- XM_015282319
- XM_015284197
- XM_015284687
- XM_015284688
- XM_015284689
- XM_015284690
- XM_015285152
- XM_015285153
- XM_015285154
- XM_015287075
- XM_015287076
- XM_015287892
- XM_015287999
- XM_015288839
- XM_015288931
- XM_015289414
- XM_015290878
- XM_015290881
- XM_015291998
- XM_015292379
- XM_015292386
- XM_015293559
- XM_015293722
- XM_015294063
- XM_015294299
- XM_015296696
- XM_015296697
- XM_015296698
- XM_015296699
- XM_015301090
